LYL1 20887958 CHIPSEQ HPC7 MOUSE
Mus musculus (genes given as human orthologs), ChEA3, literature ChIP-seq library

Content: genes bound by the factor in one published ChIP-seq study

Putative targets (635):
SLC9A2, IL9R, ENTHD1, YBX2, IQCF5, C3AR1, ZDHHC4, ARL11, B9D2, CUTA, SUN2, MGAT1, TMEM88, XCR1, RNF220, KRTCAP2, PPIF, HDGF, PROCR, MFHAS1, AFF4, GPR174, ANKRD27, RSBN1L, ST3GAL2,
SLC25A5, SSH1, IRGQ, CCK, MMD, TPM4, PPP2R3A, ABHD15, ALKBH2, CEBPA, CREBBP, RAD51C, PDLIM2, RELT, KRT18, BTC, TPM1, CMAS, DSTYK, PSMA1, PADI3, BANP, FADS1, GIGYF2, PHLDA3,
TARS3, GRAP2, COLQ, CXXC5, CCDC12, ELK4, GPR132, DLK1, TMEM236, ESRRB, PHETA2, LAMA4, CFAP45, EFCC1, PPCDC, TNIP3, GGT1, SLC35F3, GCNT2, GGCT, NOTCH4, MBD3L2, CLDN7, VIT, AARS2,
CDK15, IL17RA, AIP, CLEC4G, PIGL, CNR2, TMEM63A, ATF2, ALDH1L1, ATP6V0A2, EGFL7, TOGARAM2, PPA2, GPR161, KPNA1, KCNC1, SNAP47, MTCP1, RIPOR1, NINJ1, BPGM, UBA7, VDAC2, NUPR1, DLGAP1,
CEBPE, GRHL2, PHACTR3, RAMP1, ST7, FBLN1, CHD9, CREG1, TGFB1, HOMER3, ZDHHC2, VPS50, LAPTM5, IZUMO1, VWA5B1, NRGN, DRC10, GCHFR, GTF2E2, ANXA9, C1QA, PKNOX1, CARS2, PRDX3, ENDOD1,
TMPRSS7, LRRC4B, NEU1, PIGN, ZFP36L2, ENTREP3, MED10, F2RL3, ATP10A, ODF4, EIF1B, ADAMTS5, ANAPC16, ALPK3, DYRK3, FAHD1, RBL2, S1PR2, RRP8, PKD2L2, B3GNT2, SERPINB12, TMEM212, DEPDC1B, PCDHGC4,
SMCR8, UPP1, EPHA1, RAP1GAP2, ICA1, KCNJ5, TPST2, RNF166, SIGLEC5, TEX9, RPP25, TREML1, RBP2, TAAR1, SDCCAG8, PTS, ZFP1, PDCD1LG2, FNBP1, CHAC1, MPHOSPH9, UBXN2A, FAM117A, GP1BA, PGAM1,
PDCL3, ALDH16A1, CRYBA4, PALLD, GTF2IRD2, ASB17, EAF1, MSH6, KCNK2, NSMCE1, GMEB1, FBXL2, S1PR1, DENND2C, ABCG5, BRINP1, SH3BGR, GLYAT, LPP, SGCB, HGFAC, CD28, HEXIM2, SLC26A9, ADAM23,
GNAQ, BDKRB1, SASH3, PIP5K1A, ZCCHC4, RNF180, DUSP2, ITLN1, IFNGR2, CAPN8, AP3B1, MIXL1, SEMA4F, MCM3, AP2M1, MYO18B, CYB5R1, HJURP, UQCR10, SGIP1, STAT4, SEC16B, SHROOM3, E2F8, HLX,
CHEK2, BCL2L1, CUEDC1, SYNC, ELMO1, VOPP1, DNAJC28, PEX19, UBXN11, PIGZ, GRIK1, SLC26A5, ZNRF4, ICAM2, TRMT6, CABP1, INTS1, GEM, MIR802, GPATCH8, TFEB, ABI3, MCPH1, AUH, DCAF6,
TMOD2, ZAP70, HHEX, ACACB, CPNE5, DTX1, LY6G6F, TRIM24, CD244, SRM, VPS52, SAP25, SCYL2, MPO, MSRB3, STAT6, DCP2, CARD14, PAN3, ARHGAP15, TTLL11, UBE3B, KCNJ2, GARIN4, SATB1,
RNF130, MAP4K2, SUGP2, KAT5, ETV3, IFNAR2, TWSG1, SEPHS2, PTP4A3, ARHGAP28, TREML4, FADS2, CDCP2, DRC7, PDE8B, XKR7, NMNAT2, FAIM2, SOX5, CCR10, STX1A, POLR2E, FILIP1, ACSBG2, TLCD4,
APOBEC2, SOCS5, BTG2, TSPYL3, ZFPM1, LIPC, TRAPPC1, RNASEH2C, SRP68, RABEP2, NCOA4, TPD52L1, CREB3L2, FHL3, PTGER3, TMEM150B, CD34, CDKN2D, PDGFRB, MYLK4, UGGT1, CCL7, WBP2, NFKBIE, PDZK1IP1,
LRRC8C, PDE10A, RPS6KA2, TBXT, STAT3, COMMD9, SLC32A1, SERPINB2, DHRS4, NEK2, TNNT1, EGLN3, MIR449C, AKAP5, MIR149, ZRSR2P1, UROS, DOCK10, CDHR4, GRK1, SETD4, OBSCN, CEP68, CWC25, TREML2,
NT5C2, NFKBIL1, OPTC, RFC2, RHAG, BIVM, ATP2A3, SERPINB10, SIK3, PRIM2, USP40, KLHL22, PTTG1IP, KCNG1, ITGB3, SLC4A8, PRIM1, ADGRG1, DNAJC11, F7, TBC1D30, TMPRSS9, SPACA3, TTC1, SOAT2,
SPCS3, STARD10, TNFRSF17, SCGN, LEFTY2, ZDBF2, COMMD7, TMCC3, NEURL3, MIR491, MROH2A, EFNB2, INSYN2B, MED29, DTX2, TMEM135, SLC16A14, ITGA5, PRKRIP1, HTR2A, PRKAG2, PADI1, ENPP5, SEC22C, UBXN2B,
P2RX7, TMEM9, DDX41, COX19, ZFP3, MOB1B, SAP130, NAAA, ZC3H7A, TUBA8, HAVCR2, ATAD5, CTSF, POPDC2, NYNRIN, GPR108, NALF1, FUCA1, CLEC4E, IRF2BP2, CCND3, SLC35B4, SLC26A11, RHCG, BIN3,
PDE2A, CLEC1A, KRT80, GNA11, SLC17A2, DHRS3, ANKRD13A, CILK1, LAT, CENPN, KCNJ15, TNFRSF11B, AXL, AGPAT5, GIMAP6, MLLT1, LST1, PRRX1, PPP1R9B, CCR2, MAPK14, PIGC, TBC1D9B, PXT1, EZH1,
TREM2, PPP2R5A, PUS7L, RSPH6A, MSH2, NR1H4, CHI3L1, BRCA1, TSPAN32, ATP13A2, PSMD4, AGPS, ASCL2, NAXD, ACKR2, JAK1, RGS1, IP6K3, SLC41A3, TELO2, DCTN6, SLC22A3, ACOD1, ARL9, DCAF4,
LTC4S, CHRNA4, EML1, ZYX, PICALM, PLA2G4F, ORMDL3, PF4, PIGP, SERPIND1, ERAP1, HS6ST3, PLA2G1B, TAP2, PAFAH2, TMEM233, HEMGN, HIGD2A, RASAL1, TXNIP, COL5A1, TGM5, MRPS31, UBTD2, ARHGDIB,
MN1, LYL1, PRR18, STK25, HACE1, COG3, NOS3, ABCC1, EGR1, DCPS, SLC36A2, SLC26A8, ZFAT, AIRN, SELP, SCN11A, MAPK4, PALM, FBXW4, PKD2, GASK1A, SLC10A5, CLEC4D, IL1R1, CCDC9,
CD40, RABAC1, HNRNPH3, PRSS12, TMEM119, GNAS, VAMP8, SERGEF, CREB3, GUCY2C, TWF2, IRAK3, GAREM2, UGT1A5, PI16, CREG2, RAB4A, BTBD16, TOX2, F2RL2, CDR2L, SAPCD1, CD84, PISD, ADAM18,
PRNP, SNHG10, FANCC, PHLDA1, TLL1, CERS6, TBC1D1, MRPS12, CRYAA, GNL2, RAB38, SCMH1, MOB3A, LRRC25, CCL3, NAGLU, DTWD1, ERMN, PROKR1, F11R, ZBTB7B, P2RY14, ABCB9, ANKRD13D, SLC29A4,
SLC24A1, TBX21, TAF5L, DNTT, CD48, SCARB2, CX3CR1, GFOD1, PRSS42P, C1QTNF1, CENPU, ITM2C, IGSF8, PLEKHA4, NMNAT3, ARRB1, CARS1, SRI, ATP2B4, DSP, TMEM237, NCAM1, ANKZF1, STX7, ASIC4,
RASSF8, TLE3, TSG101, ST8SIA1, TNS4, SGF29, PDE4D, KMO, TMSB4X, REV1, ABCG4, EPHB2, BMP8A, HPS5, RASSF6, PPP1R12B, FNBP1L, DOHH, PPP6R1, SLAIN2, ADPRHL1, CRYGN, NIPAL3, TLR5, E2F2,
KCTD10, UBOX5, SLC18A2, CD3G, PSMD7, CTSD, MTMR14, PXYLP1, FFAR2, PMPCB
